# negative regulation of signaling (GO:0023057)

Organism: Homo sapiens
Source: miEAA, GO Annotations indirect mature

microRNAs (20):
- hsa-miR-10b-5p
- hsa-miR-1178-3p
- hsa-miR-145-5p
- hsa-miR-181a-2-3p
- hsa-miR-181a-5p
- hsa-miR-29a-5p
- hsa-miR-30a-5p
- hsa-miR-30b-5p
- hsa-miR-30c-5p
- hsa-miR-30d-5p
- hsa-miR-30e-5p
- hsa-miR-3189-5p
- hsa-miR-3920
- hsa-miR-4758-3p
- hsa-miR-5093
- hsa-miR-5699-5p
- hsa-miR-6509-3p
- hsa-miR-6769a-3p
- hsa-miR-6818-5p
- hsa-miR-875-3p
